# Somatotrophinoma, Familial

Organism: Homo sapiens
Source: DisGeNET, curated associations
Class: Neoplastic Process

Associated genes (5):
- AIP (AHR interacting HSP90 co-chaperone): score 0.34; CTD; 0 papers
- GH1 (growth hormone 1): score 0.30; CTD; 2 papers
- GNAS (GNAS complex locus): score 0.30; CTD; 1 papers
- PRL (prolactin): score 0.30; CTD; 1 papers
- GPR101 (G protein-coupled receptor 101): score 0.30; CTD; 0 papers

UMLS: C3489630
